Leukocyte, Synovium
Homo sapiens, CellMarker 2.0

Cell Ontology: CL:0000738
Papers: Notch signalling drives synovial fibroblast identity and arthritis pathology. Nature 2020 (PMID 32499639)
Tissue: Synovium
Condition: normal

Marker genes (1):
- PTPRC (protein tyrosine phosphatase receptor type C): reported as CD45; experiment (PMID 32499639)
